Organism: Xenopus tropicalis
Source: Alliance of Genome Resources disease annotations
Evidence codes: IEA electronic annotation

Associated genes (1):
- rpl10 (ribosomal protein L10): implicated via orthology, IEA based on RPL10L (Hsa)

Disease: spermatogenic failure 63
A spermatogenic failure characterized by male infertility due to severe oligozoospermia with markedly reduced progressive sperm motility that has material basis in homozygous or compound heterozygous mutation in the RPL10L gene on chromosome 14q21.2.
Identifier: DOID:0112356
Synonyms: SPGF63
Parent terms: is a autosomal recessive disease; is a spermatogenic failure
